abnormal lymph node B cell domain morphology
Mus musculus, Mouse Genome Informatics, Mammalian Phenotype annotations of single-gene genotypes

any structural anomaly of the part of the lymph node cortex in which B lymphocytes home to primary follicles to survey follicular dendritic cells (FDCs); antigen stimulated B cells proliferate and differentiate within the follicles forming distinctive germinal centers

Identifier: MP:0002344
Synonyms: abnormal lymph node B cell dependent cortex morphology; abnormal lymph node B-cell domain morphology; abnormal nodular lymph node cortex morphology
Parent terms: is a abnormal lymph node cortex morphology
Child terms with annotated genes: abnormal lymph node primary follicle morphology (8); abnormal lymph node secondary follicle morphology (24)

Genes whose perturbation gives this phenotype (15):
- Bcl3 (B cell leukemia/lymphoma 3): Bcl3<tm1Sbn>/Bcl3<tm1Sbn> PMID:9133427
- Cebpb (CCAAT/enhancer binding protein beta): Cebpb<tm1Vpo>/Cebpb<tm1Vpo> PMID:7744000
- Cxcr4 (C-X-C motif chemokine receptor 4): Cxcr4<tm1.1Bala>/Cxcr4<+> PMID:22438253
- Foxp3 (forkhead box P3): Foxp3<sf>/Y PMID:2053595
- Nfatc2 (nuclear factor of activated T cells, cytoplasmic, calcineurin dependent 2): Nfatc2<tm1Srf>/Nfatc2<tm1Srf> PMID:9710223
- Nfkb2 (nuclear factor of kappa light polypeptide gene enhancer in B cells 2, p49/p100): Nfkb2<tm1Brv>/Nfkb2<tm1Brv> PMID:9314550
- Nod2 (nucleotide-binding oligomerization domain containing 2): Nod2<tm1Jhgt>/Nod2<tm1Jhgt> PMID:17565376
- Pi16 (peptidase inhibitor 16): Pi16<Gt(OST292194)Lex>/Pi16<Gt(OST292194)Lex>
- Prkdc (protein kinase, DNA activated, catalytic polypeptide): Prkdc<scid>/Prkdc<scid> PMID:8806787
- Pten (phosphatase and tensin homolog): Pten<tm1Rps>/Pten<+> PMID:9990064
- Socs1 (suppressor of cytokine signaling 1): Socs1<tm1Wehi>/Socs1<tm1Wehi> PMID:9826711
- Tnf (tumor necrosis factor): Tnf<tm1Gkl>/Tnf<tm1Gkl> PMID:9177215; Tnf<tm3Gkl>/Tnf<tm3Gkl> PMID:16983719
- Tnfrsf1a (tumor necrosis factor receptor superfamily, member 1a): Tnfrsf1a<tm1Blt>/Tnfrsf1a<tm1Blt> PMID:9177215
- Tnfsf13b (tumor necrosis factor (ligand) superfamily, member 13b): Tnfsf13b<tm1Msc>/Tnfsf13b<tm1Msc> PMID:11509691
- Wipf1 (WAS/WASL interacting protein family, member 1): Wipf1<tm1Geha>/Wipf1<tm1Geha> PMID:17086554

Further genes annotated to more specific terms (28):
Ccr7 Lat Lgals9 Prkcd Unc13d Pou2af1 Klhl6 Pbx1 Rras2 Cd37 Igh Hr Cxcl13 Tnfrsf13b Cdkn2b Cd40lg Zc3h12c Bcl6 Cd40 Irf4 Traf2 Fut7 Slc35c1 Chst4 Lta
Btk Rc3h1 Bhlhe40
